DisGeNET Gene-Disease Associations
Organism: Homo sapiens
Source: Harmonizome
Gene-disease associations sourced from curated repositories, GWAS catalogues, animal models and the scientific literature

ESR1, ESR2, GSTP1, IGF1, LRP1, RXRA (Carcinoma In Situ Of Prostate)
PRL, PRLR, TRH (Galactorrhea Associated With Childbirth)
SDHAF2, SDHB, SDHC, SDHD, VEGFA (Glomus Jugulare Tumor)
NTRK3 (Thyroid Gland Adenocarcinoma)
SLC1A3 (5P13 Microduplication Syndrome)
CD6, ETV6, NTRK3 (Tumor Miofibroblástico Peribronquial Congénito)
F2RL3, SMUG1 (Peliosis Hepatis)
SOX10 (Yemenite Deaf-Blind Hypopigmentation Syndrome)
C5, C7, CFI, CSF2, LAMC2, PIGT (Recurrent Meningitis; An increased susceptibility to meningitis as manifested by a medical history of recurrent episodes of meningitis. (Human Phenotype Ontology, HP_0006946))
ELN, SERPINA1, SET (Emphysema Or Copd)
SLC19A3, TPK1 (Basal Ganglia Disease, Biotin-Responsive)
CYP19A1 (Hormone Receptor Positive Breast Carcinoma)
AR (Bulbospinal Neuronopathy, X-Linked Recessive)
B3GLCT, ERCC6, ERCC8, TRIP11 (Square Pelvis Bone)
CXCL10 (Bb Leprosy)
CFTR (Distal Intestinal Obstruction Syndrome)
TTN (Re-Entrant Atrioventricular Tachycardia)
ERBB2, NCR1 (Prognostic Breast Cancer Ajcc V12)
IL13 (Sowda)
NPY, RASGRF2 (Chronic Drug Abuse)
HNRNPK, MECP2 (Bilateral Fetal Pyelectasis)
CHRDL1 (Mosaic Corneal Dystrophy)
ANXA5, CCL2, NR4A1 (Borderline Tuberculoid Leprosy)
PTDSS1 (Lenz Majewski Hyperostotic Dwarfism)
CYP4F3, GATA4, MBD2 (Neonatal Torulopsis Glabrata Fungemia)
ACE, MICA, TNF (Adhesions Of Iris)
CRP (Musculoskeletal Infection)
AMER1, SOST, TGFB1 (Craniofacial Osteosclerosis; Abnormally increased density of craniofacial bone tissue. (Human Phenotype Ontology, HP_0005464))
PLA2G5 (Fleck Retina, Familial Benign)
FGFR2, TBX4 (Congenital Pulmonary Acinar Dysplasia)
